Organism: Homo sapiens
Source: Harmonizome dataset Rummagene Transcription Factor Associations 2026
Set type: transcription factor
Association: gene-transcription factor associations from automated text-mining of biomedical literature
Measurement: association by text-mining

Genes (28):
ARHGEF6, NDST1, PLB1, UBA7, CSF3R, NTAN1, EPHA10, POLR2A, RALGAPA2, MYL12A, TMEM236, FSIP2, ILDR1, FGF2, ZNF75D, FAM110C, TMEM214, CHRNA10, RIN3, MIB2, GALNT2, WDR97, TMEM200B, PLPP1, MED29,
JDP2, TFF3, CPT1B

Gene set: PMC7616986-EMS181817-supplement-Supplemenatry_tables.pdf-107-PRDM6_PRDM6
Study: PMC7616986
